# late meiotic recombination nodule assembly

Organism: Drosophila melanogaster
Source: Gene Ontology annotations
Aspect: biological process
Evidence codes: IMP mutant phenotype

During meiosis, the aggregation, arrangement and bonding together of strand exchange proteins (recombinases) to form small, electron dense structures in association with meiotic chromosomes during pachytene. Involved in the catalysis crossing over.

Genes annotated directly (1):
- mei-W68 (meiotic W68): involved in, IMP PMID:12702679

Identifier: GO:0042140
Parent terms: is a meiotic recombination nodule assembly
